Organism: Mus musculus (genes given as human orthologs)
Source: Harmonizome dataset MPO Gene-Phenotype Associations
Set type: phenotype
Association: gene-phenotype associations from phenotyping studies of knockout mice
Measurement: association by various assays depending on phenotype

Genes (7):
FAS, ATM, SELL, IL23A, DOCK8, HLA-G, BCL10

Gene set: decreased activated t cell number
reduced numbers of effector T cells (Mammalian Phenotype Ontology, MP_0001830)
Link: http://www.informatics.jax.org/searches/Phat.cgi?id=MP:0001830
